Gene set: HOXD4
Species: Homo sapiens
Database: Harmonizome dataset JASPAR Predicted Human Transcription Factor Targets 2025
Description: homeobox D4. This gene belongs to the homeobox family of genes. The homeobox genes encode a highly conserved family of transcription factors that play an important role in morphogenesis in all multicellular organisms. Mammals possess four similar homeobox gene clusters, HOXA, HOXB, HOXC and HOXD, located on different chromosomes, consisting of 9 to 11 genes arranged in tandem. This gene is one of several homeobox HOXD genes located at 2q31-2q37 chromosome regions. Deletions that removed the entire HOXD gene cluster or 5' end of this cluster have been associated with severe limb and genital abnormalities. The protein encoded by this gene may play a role in determining positional values in developing limb buds. Alternatively spliced variants have been described but their full length nature has not been determined. [provided by RefSeq, Jul 2008] (NCBI Entrez Gene Database, 3233)
Link: https://ncbi.nlm.nih.gov/gene/3233
Set type: transcription factor
Association: target gene-transcription factor associations predicted using known transcription factor binding site motifs
Measurement: association by computational motif search

Genes (884):
AKAP17A, DDI2, COPS2, H4C15, GABRA1, ITGA10, FCRLB, OR8I2, OR4K17, API5, OR8U1, NR2F2, CCDC152, MYH4, ZRANB1, TUSC3, SLC9A4, RIPOR1, HTR3E, GPR141, DOT1L, PP2D1, ZFP37, EYS, PLN,
PGAP4, ETFBKMT, TRAFD1, ZFHX4, MAPRE2, MRPL48, DNAI7, OR8H2, OR2T5, OR5AL1, NNT, GPHRA, CATSPERB, SPTA1, GOLGA1, BUB1B-PAK6, FABP9, H3C7, SSU72L6, LIPI, DUSP28, SMR3A, CPA5, PRR20E, CYLC2,
OR2L2, OR4M2B, RNF20, OR4Q2, POLR1B, STRADB, NPVF, CLDN12, OR10K2, TMEM225B, GRID2, SLC38A1, GMNN, SMARCAD1, GRIA1, OR2L5, GOLGA8N, ETFRF1, TAAR8, CST8, PDK4, FGF12, OR4F15, RGS21, TAFA2,
CCR2, KRT28, OR4N5, ARTN, GRWD1, MSR1, TMEM178A, LYG2, IMPG1, OR10G7, NDNF, TRIM64, PEX7, DEFB130A, VPS72, PDE8B, FOXC2, CNTNAP2, OR6Y1, MEF2C, FAABTP, RRAGB, PCDHB13, OR6C2, HINT3,
LDHB, PI3, TACC1, GPR65, MGAT4C, PCDHGB3, TRIM6-TRIM34, PABPC5, NEU3, NPFFR2, FABP2, STEAP2, OTOL1, GIMD1, CR1, MIURF, GABRR2, ASB14, MFSD11, UGT3A1, EFCAB3, CLEC1B, ATP6V0D2, SMCP, PCNX4,
DSG4, DRC8, OR2A7, MRPS35, CEP128, RBMX, PCDHB11, OR52J3, OR4Q3, OR5AR1, LYRM9, GTPBP1, SFTA2, DMXL1, SPDYE8, KCNJ2, GLMN, DEFB114, GPRC6A, ADAMTS13, SLC38A9, CRISP2, IFNG, PMEL, SLC26A3,
SNRPN, TAX1BP1, VSIG2, ADH7, FCER1A, DORIP1, OR4P4, RGS18, GIMAP2, CLEC3B, ARHGEF26, REXO2, CERKL, PITRM1, MC2R, TAS2R10, KRT24, OR2AP1, OR5L1, GJE1, ZNF536, UBA3, ZNF124, DUXB, ENTHD1,
FMO4, OR4L1, CLEC17A, CD200R1, DNM3, TAAR9, GOLGA8T, OR4C6, GOLGA8H, GOLGA8J, GJA8, SCYL2, ZMPSTE24, OR10K1, ETNK1, GMNC, RFPL4AL1, CACNG8, PCLAF, TRAPPC3L, WDR76, SPRYD4, ASB11, RFPL4A, MFAP1,
NIPSNAP3A, PMF1-BGLAP, OR4F17, CPNE2, SLC15A5, ZFAND2B, TRIP4, DDAH1, UCHL1, GPC3, PPIAL4E, RPE65, EFCAB11, NLRP4, PPP1R2C, TRIM49D2, THEMIS, TNFSF15, PCNX1, FUBP3, ANKEF1, HYAL4, SPINT4, TDP1, AGR3,
DEFB127, TM9SF4, MYO1B, SHPRH, ENAM, TRO, SLC25A16, SGMS2, KBTBD11, CTIF, PTP4A1, SSU72L5, HLA-DQB2, SLC38A12, A1CF, TTC39C, CASP1, IFNE, DEFB130B, CFAP73, OR13D1, TRPS1, GZMH, GUCY2D, OSTN,
LEKR1, NEBL, KLRC1, FMO3, PRR27, NAT9, DMAP1, CCNG1, OR10A4, DHRS9, CSN1S1, CFHR3, UBQLNL, SLC5A12, TRPM8, GFRA1, ITGAV, FRMPD4, CDKL4, FAM47E-STBD1, MIPEP, C6orf89, MSRB3, CD163, PTPRQ,
LPAR4, OR5L2, FANCC, LYPLAL1, ACSF3, PAPPA2, P2RY13, IL23R, ZNF727, CYB5R4, C8A, SOX4, RNASE12, TRIM73, SPX, IAH1, UBASH3B, EXOSC3, LRRC28, WDR72, KLHL8, KERA, OR52E1, RBL1, PCDHA5,
SMIM30, OR51A7, CABLES1, AK5, CXCL8, MLPH, OR4N2, OR51M1, ING4, MYPN, OR10AG1, AMTN, OPN3, SLC38A6, NUBPL, KCNF1, HADH, KLHL10, IL5, KIF20B, OR8J2, WDR54, SCYGR2, VWA5A, DTX3L,
SLC22A7, PLD3, SCTR, REG3A, IQCF5, OR2AT4, PA2G4, PIGA, CAPN13, MUC21, DISP1, CDCA4, TMEM106B, APOL3, HSFY2, OR4C16, RUNX1, KLRC4, CDC14A, KRTAP8-1, KDM3A, ATP1B3, TMEM106A, RBMXL2, SHROOM3,
OR4C11, TMEM252, HAUS2, QPCT, GLIS3, KRTAP19-3, PFDN4, MYRFL, RGMB, CYLC1, OR6C6, SEMG1, OR12D2, IL31RA, ZNF770, RAB44, MBNL2, OR5P2, COL4A2, PLEKHG7, P2RY12, CSRP3, DTX4, PRKCH, S1PR1,
LIX1, IFT22, MRPL15, DCTN3, PCDHA6, ITFG1, PHLPP1, MTUS2, SLC9A9, OR11H4, TXLNB, LGSN, CRISP3, MRPL54, OR8B8, CSF1, DCN, LRRC57, FFAR4, KLF7, NPIPB8, IBSP, TBX6, TLR10, CARD18,
XIRP2, OR52H1, AASDHPPT, HSD17B2, OR5B2, LOC100996750, OMD, NEUROD1, ZKSCAN2, KRTAP4-9, OR7G2, MYCN, IL18R1, OR5A2, OR4M1, SNU13, ABCA10, PIK3C2G, TNMD, H2BC4, ADAM28, SKA3, SPAG6, SORBS3, FUT5,
TMC5, MMP1, GTPBP8, SNX12, RBM27, OR7A5, MMP10, RGS1, PPIG, BCS1L, KLHL41, CHMP6, EHF, OR4K2, TMPRSS11D, CMC2, GGA1, DEFB107B, ACSS3, RNASE7, ERMP1, GHRHR, OR2L3, SLC13A1, OR4K5,
KRT222, IL33, GFRAL, POLR3F, CLEC2D, ZNF619, SUGCT, ATP11C, CUTC, CRNKL1, CXXC4, ERV3-1, CMKLR2, MON1B, PMEPA1, PRKG2, PRKG1, CD101, POU2F1, ABCC9, ELMOD1, CD163L1, OR8K1, APBB1IP, COL14A1,
OR5I1, MARCHF9, DEFB112, IFI16, DEFB110, ZNF620, ERCC1, PCDHB14, CLEC7A, LUZP2, CLCA4, OR5H6, OR5T1, GOLGA8Q, GYS2, OR7C1, GLYATL3, CNBD1, TNFRSF11B, AGPAT5, CLCN5, RFTN2, OR8S1, RAPGEF3, CXCL11,
ZBED3, LYRM7, ZNF117, NUP133, BCAS4, RPS8, IDO2, CLDN14, GABRG2, GABRG1, MRNIP, SERF1A, SERF1B, CSDE1, PLGLB2, ZNF444, SPATA31F1, NEO1, ADAD1, OR2T11, ERC2, MUC15, MGA, GRAMD2B, ARHGEF10L,
TAS2R39, POSTN, PRXL2A, IMMP1L, BRINP2, NMUR2, DEFB106A, TNFAIP3, TRPC1, VANGL2, GSTA5, PCDHA10, CLPSL1, ABCB1, OR7C2, CHCHD2, DLX1, UNCX, ZMAT4, FAM240A, LRRN3, L3MBTL1, IL15, CRYAB, SULT1E1,
HECA, SCO1, SLCO1B3, MS4A1, DTHD1, MFN1, APOOL, TRIM22, RBM33-DT, OR14J1, SAMD9L, PCGF6, NBPF19, CR2, OR8H3, TRPA1, METTL2B, ASB4, SLC25A46, NKAPL, NDUFA8, MPV17L, NDEL1, RNASE9, FNDC7,
GPA33, FYCO1, KLB, GNG11, KIF2B, CAPN7, TSPAN19, YY2, LRRIQ1, CD200R1L, IFNAR1, STARD3NL, OR9I1, CDC16, PAK4, KRT35, PPIAL4G, LYZL4, MARCHF7, STX19, OR8J1, KANSL3, UGT2A2, DAZL, ZBTB37,
KRT39, PPIAL4D, OR52D1, BRIX1, SLC39A13, MYL6B, LIPJ, TUBGCP4, PPIAL4H, ADRA1B, TMPRSS4, MOGAT1, AKR1E2, ABCA12, EHBP1, PCDHGC3, RNF182, ADPRH, NR2F1, UTP14C, SDF2L1, ATF7IP, CNKSR2, KDM8, FOXG1,
VCX3B, CCT3, ARB2A, FER1L5, TOX4, LECT2, ZSCAN5C, FMC1-LUC7L2, MEI4, CRISP1, CWC22, CFH, OR6C68, SSU72L3, OR51B2, ABAT, JAGN1, TRPC7, JHY, OR2J1, INPP1, RAB33B, SPATA31G1, RBM46, MRPS30,
HIF1AN, ARL13A, TMEM268, LGALS9C, OR5M3, CFAP126, CFAP65, PTPMT1, HTR3B, LSM6, PLPPR5, COG6, ZNF830, MTLN, MGP, AP1AR, SLC11A2, TOGARAM2, GOLGA8B, WDR11, LRP12, DNAJB13, CASP4, JAK2, SLC39A14,
IL20RB, CLCN3, CACYBP, LYST, MPP2, PCDHB3, RCBTB2, HSF2, OR51G2, FOSB, MAGEB10, GPR52, MYO3A, TSLIG1, BMP4, OR5H15, MCOLN1, KCNMB3, TRIM40, PNN, SNX7, MBOAT4, SLC35B1, NME4, LARP7,
LRRC69, EPC1, OR4C13, OR10A3, HYLS1, EPYC, OR2G6, CAP1, EQTN, OR4C45, HOXB4, LTBP1, TRIM23, CCL18, PCDHB16, ST8SIA3, SERPINI2, DMRTA1, PCDH10, PM20D1, PCDHA4, GPATCH2L, SCN3A, PATE4, ANXA1,
ANKRD1, KIAA0825, COX6A2, LMO1, SEC11C, PPP4R4, ANKS4B, TRPM3, VSTM4, OR4N4, NXPE3, BPIFA3, LMOD3, SEC24C, OR10G8, ASXL3, ANKUB1, OR8J3, COL28A1, ACAD10, OR5T3, NANS, ZNF585A, DBF4B, FAM216A,
CDC42EP3, OR1B1, CASQ2, DSCAM, DEFB105B, CELA2B, SELENOK, ZNF677, DHRS2, RNASEL, H4C7, FUNDC2, ACOT12, HRNR, MACC1, ALG13, CEACAM21, MPZL3, DNAJA1, CSNK2A2IP, TCEAL2, CYP7A1, BRD3OS, CD300E, PYROXD1,
S100G, TBX19, ATP12A, RNF180, DUSP12, ZNF519, LCE1F, OR2L13, RNF125, ZBTB8A, GLYAT, MSX2, LRRTM1, RPL4, PCDHGA3, BPIFB6, OPN5, MAB21L2, APTX, GSTA1, OR10A7, CFHR4, OCLN, IGSF6, SRI,
OR5F1, TMEM63B, BROX, FBXW10, FIGN, C8B, COX6C, PAMR1, ARHGAP11B, FAM204A, DLC1, ETDB, UPF3B, JAM2, CDH12, ZPBP, ZFC3H1, GPR4, OTX2, LARGE1, OBI1, TRMT5, FAM9B, GJA1, CYBB,
SH2D4B, GPC6, ARMCX5, ZMYM4, APOD, MUC13, NSUN3, OR10A2, MTAP, OR4C12, WBP2NL, PIAS1, MGAM, DCAF8, TVP23B, C1GALT1, DDX59-AS1, EIF3E, MSH5, AP2B1, PLGLB1, RBBP5, KDSR-DT, GSDMC, CCDC81,
IPO7, PACRGL, ATF7, TRPC5OS, ZBTB41, GPHN, GUCY2F, NME5, OR9A2, LMNTD2, TTLL3, KRTAP3-3, GLYATL2, RASSF7, POLR3B, ANKH, GABRR3, WASHC4, HTATIP2, KRT32, TSHR, IMPG2, DYRK1A, ZNF300, EFCAB13,
KRTAP3-2, GPX2, RAI1, CES5A, CWF19L1, HSPA1B, P2RY2, POLR3E, RIOK2
